GO term: dCMP deaminase activity
Species: Schizosaccharomyces pombe
Database: Gene Ontology annotations
Description: Catalysis of the reaction: dCMP + H2O = dUMP + NH4+.
Identifier: GO:0004132
Parent terms: is a hydrolase activity, acting on carbon-nitrogen (but not peptide) bonds, in cyclic amidines; is a deaminase activity
Aspect: molecular function
Evidence codes: IBA biological aspect of ancestor; IEA electronic annotation; ISS sequence or structural similarity

Genes annotated directly (1):
- dcd1 (deoxycytidylate deaminase): enables, IEA; ISS; IBA
